post mating variant
Caenorhabditis elegans, WormBase phenotype annotations

Males exhibit variations of the behaviors observed in control animals that follow the completion of mating.

Identifier: WBPhenotype:0002130
Parent terms: is a male mating variant

Genes whose perturbation gives this phenotype (3):
- pdf-1 (Pigment dispersing factor homolog pdf-1): (allele) WBPaper00041718
- lov-1 (Location of vulva defective 1): (allele) WBPaper00041718
- pdfr-1 (Calcitonin receptor-like protein 1): (allele) WBPaper00041718
